GO term: negative regulation of mast cell proliferation
Species: Macaca mulatta
Database: Gene Ontology annotations
Description: Any process that stops, prevents or reduces the rate or extent of mast cell proliferation.
Identifier: GO:0070667
Synonyms: down regulation of mast cell proliferation; down-regulation of mast cell proliferation; downregulation of mast cell proliferation
Parent terms: is a negative regulation of leukocyte proliferation; is a regulation of mast cell proliferation
Regulates: negatively regulates mast cell proliferation
Aspect: biological process
Evidence codes: IEA electronic annotation

Genes annotated directly (1):
- ENPP3 (ectonucleotide pyrophosphatase/phosphodiesterase 3): involved in, IEA
